# PMC4669165-pone.0144014.s009.xls-Down list-Symbol

Organism: Homo sapiens
Source: Enrichr library Rummagene signatures
Set type: gene sets mined from supplementary tables of open-access papers
Resource: https://rummagene.com/

Labelled down (714):
LSR, PTPMT1, SPATA2L, PIK3R1, FA2H, CELSR3, CBX2, PARP9, DSP, TPT1P8, USP8, FTSJ3, PRIMA1, GOLT1A, SAPCD2, FAM174B, PPP2R2C, ALKBH2, CD24, CRABP2, ABCA3, NEBL, KLHDC4, MYO1D, KCTD15,
CD2BP2, EMB, KRT18, PDZK1, STX16, IRF2BPL, SLC2A10, YY1, TRIB3, DNPH1, IFI27L1, NMD3, EIF5, FKBP10, USP41P, LEO1, ESRP1, MDM4, STAT1, CMPK2, LAPTM4B, H3C2, GLRX5, TRPS1, DNAJA4,
SPATS2, HOXC10, H2AC25, IFT22, DENND2D, MRPL9, BCAS3, GRB2, ERMP1, UBE2QL1, PKIB, SYT12, S100A14, S100A9, CRACDL, MOAP1, COA5, NSD1, ARMC10, IRF7, GATD3, SPINT1, PRRG4, MAP7, IGF1R,
OXLD1, LLGL2, MRPL41, PBX1, NDUFV3, ARL8A, RAP1GAP, IFIT1B, SIDT1, DHRS7, PCBD1, UBR7, LYSMD2, ABCG1, LARGE1, LRRC1, EEF2K, CCDC88C, ZNF217, GYG1, HEATR6, MTHFD2, TSPAN13, ARPC1B, CXCL16,
IFT43, IFIT1, SYTL2, MYB, TBC1D9, POLR3E, RSAD1, EMP2, SMG8, GCH1, ANGEL1, HSD17B10, PXMP4, MAGEH1, GRHL2, PRODH, ATXN3, NIPSNAP1, TSTD1, NAXE, RARA, SLC27A5, IFI27, BOLA1, SERPINA3,
TBC1D7, S100A7, CISH, FGFR3, SPINT2, GPD1L, GSTT1, GNB2, WDR41, BAG5, HOOK2, BCL2, MAL2, ZMYM2, CSDE1, ZMIZ1, HSPB1, CLDN7, KIF26A, ALDH3B2, RUBCN, IP6K2, STAP2, FAM110C, MOCS2,
CBFA2T3, NCBP2AS2, HERC6, ELOVL7, ISOC1, NHP2, KRT8, CDC50B, SGPL1, CD164, SRR, CELSR2, RNF139, TMEM205, L1CAM, EPPK1, DDX24, SP110, TACSTD2, ST14, FAM120C, ELMO3, DYNLT2B, ERBB3, SPINK4,
CBS, DCPH1, TATDN2, METRNL, PRKCD, HOXC9, APPBP2, NHERF1, ARHGEF5, UNK, CEBPD, GTF3A, PTGFRN, PFN2, VPS72, CLDN3, SLC35A1, FBXL16, ENSA, FAR2, TBC1D30, AIFM1, SULT1A1, PFDN4, EPN3,
NAAA, SLC66A3, ATP2A3, UBL3, TAP1, MYO5C, RAB17, PNN, B4GALT1, LTBP1, ZBTB42, MEST, NPY1R, TSKU, H3C13, APRT, PIAS3, XAF1, EPCAM, BTBD6, ARRDC1, MTMR4, MGMT, GSE1, GPR160,
OAS1, PAPOLA, FXYD3, SLC19A2, CXXC5, CLU, SETDB1, HMGB1, APH1A, ITPK1, PIEZO1, PPP4R3A, TRIM21, TSPYL5, DYM, NDUFB9, HOXC11, NETO2, EME2, EFHD1, LY6E, CDT1, EPS8L1, LTBP3, MEPCE,
AQP3, NDUFB11, BPTF, HSPB8, NBN, IDH2, HENMT1, EFNA1, ATP5MJ, CMC4, RAB15, RNF213, USP32, SIPA1L1, IFITM1, HID1, ADAR, ANKRD34A, MAZ, OSTF1, AKAP1, PEX11B, NUP210, SPATA17, ME1,
CHURC1, INHBB, OVOL1, ZNF641, ATP2C2, IFI30, SMIM19, PPIC, CDS1, P4HTM, NFKBIA, IFI27L2, GGT6, PLSCR1, CRYL1, ROGDI, GID8, SLC6A14, IL20, PTP4A1, GABARAPL2, SUPT4H1, IFITM3, F12, RTKN,
ESD, TJP3, TRNT1, SULT1A2, TMEM80, DHTKD1, FUT1, PPP1R35, DCXR, TMEM229B, GNPNAT1, STUB1, CANT1, RPS6KB1, XBP1, RNF43, FRAT2, SRSF1, FBXO45, SERINC5, PATZ1, NPDC1, F11R, PIGM, DHRS2,
SLC39A6, ARPP19, NMB, ALG5, IL24, IRX5, PAQR4, SQLE, SLC27A3, PLA2G12A, EMC9, BAMBI, CYP1B1, COMTD1, RAD50, SETD3, PLEKHF2, TYSND1, MACROH2A2, BCL11B, TFF1, MPZL3, CLIC3, ABHD11, SPTLC2,
FIS1, IFI44L, SLC1A4, PRXL2A, SACK1H, ZBTB1, CTPS2, ISOC2, LURAP1L, SPPL2A, PSME2, DAAM1, LAMTOR4, DOK7, TOB1, RUSC1, ZKSCAN1, H2AC4, NDUFS3, SUMF1, TMED10, JTB, TTC39A, RAD51C, RAB12,
CYFIP2, GINS1, EHD3, SCNN1A, MUC1, CYB561, QPRT, JUNB, SEMA4C, RBM47, FBP1, SOX4, ERGIC1, MTHFD1, RIOX1, PLPP6, RET, NCOA3, SLC16A6, GALNT14, PRR15, PIP4K2C, ZFYVE21, CERS6, SYNGR2,
VASN, H2BC13, RMI2, NFATC2IP, AK3, LRATD2, H3C15, LDOC1, THSD4, PPP2R5C, PPM1D, GREB1, HOXC13, TACO1, HILPDA, COX6C, VTI1B, MYD88, NOL11, SH3BP5, KMT5B, LMCD1, TOR3A, TPT1, TGFB3,
ELL3, SNRNP25, DNPEP, TUBD1, DDB2, MRPL57, GRHL1, NMRK1, S100A8, TUG1, MARVELD2, CACNB3, IFITM2, ELF3, PYCARD, TRAF4, PAGR1, PTPN18, ZNRF1, TRIM37, SEMA3F, SH3YL1, SULT1A3, KLHDC9, ISG15,
NR2F6, MTUS1, MYORG, SPDEF, CAMSAP3, TPD52, SMIM14, COMT, TSEN54, DMAC1, KCNK1, AK7, EBAG9, CGN, STC2, RHOB, SLC19A1, PREPL, PABIR2, SKIL, COPS6, PPL, FGFR4, RMND5B, GOLGA5,
TRAPPC6A, ZNF703, WDR72, IL17RB, FREM2, H2AC8, ZNF410, WWP1, HOXC4, FECH, GAL, FKBP3, PRUNE1, DUS1L, OCLN, SLC27A2, INSYN1, SLC7A5, PSME1, PACS2, LAD1, RAB3D, MGAT4A, MRPS25, SLC5A6,
SHFL, PITPNC1, S100A7A, STARD10, NINJ1, TPD52L1, TMC4, ARFIP2, RPUSD3, ASCL2, KLHDC2, PDZK1P1, OAS3, PCK2, SYNE4, RAB25, G6PD, PAK2, HDDC3, KRT19, ABAT, OAS2, ESR1, SULF2, IMP4,
SLC3A2, KLHL9, TBX2, CA12, ESRP2, PLEKHH1, NSMCE2, E2F2, EFS, PRR15L, ACAA2, COBL, PTGR3, HPDL, NQO2, SLC12A2, EIF2AK2, PRMT6, SLC7A8, USP6, SIAH2, H3C14, GATAD1, TYW2, NDUFB10,
S100A13, NRARP, ALDH6A1, PCCB, SYAP1, MLPH, COQ4, CYB5A, USP3, GTF2IRD2B, DDX6, OLFM1, JUP, BCL3, IGFBP5, P2RX4, ANXA9, H2BC5, UBE2L6, DECR2, HSD3B7, MCRIP2, CYP2J2, TLK2, GATA3,
AHSA1, MCCC2, DCLRE1B, GFRA1, GSTO2, KRTCAP3, WDR59, RERG, P2RY2, PARD6B, NAA30, SCAMP1, CREB3L4, DTNA, ZHX2, PRORP, SULT2B1, DUSP16, FGD3, SACK1B, ATMIN, RPRD2, ASS1, MRPS21, EPB41L5,
ZCCHC2, TSC22D3, TATDN1, BAG1, BST2, NT5C3A, STMN3, IRF9, SMIM22, DENND4B, MDK, GTF2IRD2, IMPA2, TFAP2A, OVOL2, FAM234B, POLR1D, CDH1, STX6, PREX1, LYSET, GALNT6, PILRB, S100A7P3, SLC44A2,
TIMM21, SEMA3C, LXN, MREG, BRIP1, PRKD2, USP18, MTA1, TRIM33, SUSD3, NOTCH3, DNAJC2, GABPB1, CPT1A, ZIC1, ATOSA, IGSF3, IFI35, SLC25A29, SLC22A5, DTX3L, PRRT3, IRX3, CD47, EHF,
EXD2, NME3, NUP210L, ACOT4, SEC16A, AKT1, BSPRY, UBQLN4, YIF1A, ARF3, HOXC6, SULT1A4, SYTL5, NRIP1, SMARCD2, RPP40, PARP14, IGFBP2, RSAD2, IRX2, ID2, MIX23, ATP9A, GPR27, PRKCI,
CYBA, WASHC5, ISYNA1, MARVELD3, SIVA1, SDF2L1, DCTPP1, CDC42SE2, PSMA3, LCMT1, KCNK6, RABEP2, CIART, MB, TFPT, HAPSTR1, REEP5, TFAP2C, ANXA4, RAB26, CHMP4C, FOXA1, PSMD6, TRIP6, ICA1,
UBFD1, TRIM56, CHD7, DHPS, MARK3, PROM2, RASEF, RFC3, NDUFA13, AP1G1, CRIP2, FOCAD, ATXN7L3B, PIK3R3

Study: PMC4669165
